Organism: Mus musculus
Source: Enrichr library miRTarBase 2017
Set type: experimentally supported targets of a microRNA
Resource: http://mirtarbase.mbc.nctu.edu.tw/

Genes (12):
- Auts2 (autism susceptibility candidate 2)
- Phf3 (PHD finger protein 3)
- Pcdhb16 (protocadherin beta 16)
- Pknox1 (Pbx/knotted 1 homeobox)
- Ccnd1 (cyclin D1)
- Slc9d1 (solute carrier family 9 member D1)
- Pbx2 (pre B cell leukemia homeobox 2)
- ZNF878
- Foxp2 (forkhead box P2)
- Sox6 (SRY (sex determining region Y)-box 6)
- Cramp1 (cramped chromatin regulator 1)
- Mcl1 (myeloid cell leukemia sequence 1)

Set: mmu-miR-208a-3p
